Organism: Homo sapiens
Source: Alliance of Genome Resources disease annotations
Evidence codes: IAGP association of genotype and phenotype

Associated genes (1):
- RORC (RAR related orphan receptor C): implicated, IAGP

Disease: immunodeficiency 42
A primary immunodeficiency disease characterized by onset in infancy of increased susceptibility to mycobacterial and candidal infections that has material basis in homozygous or compound heterozygous mutation in the RORC gene on chromosome 1q21.3.
Identifier: DOID:0111940
Synonyms: autosomal recessive mendelian susceptibility to mycobacterial diseases due to complete RORgamma receptor deficiency; autosomal recessive MSMD due to complete RORgamma receptor defiency; autosomal recessive primary immunodeficiency due to RORC mutation; IMD42
Parent terms: is a autosomal recessive disease; is a primary immunodeficiency disease
